Organism: Danio rerio
Source: FishEnrichr library GO Biological Process 2018
Set type: genes annotated to a Gene Ontology biological process

Genes (33):
recql4, tonsl, mus81, hus1, recql, cdc45, gins4, mms22l, rbbp8, ube2nb, brca2, ercc4, rpa3, zswim7, rad51, wrn, nipbla, rpa1, nbn, nabp1a, mcm9, fbh1, cdc7, sfr1, fancb,
fan1, nsmce1, gins2, blm, rad52, sem1, nipblb, recql5

Gene list: double-strand break repair via homologous recombination (GO:0000724)
